mast cell mediated immunity
Rattus norvegicus, Gene Ontology annotations

Any process involved in the carrying out of an immune response by a mast cell.

Identifier: GO:0002448
Parent terms: is a myeloid leukocyte mediated immunity
Child terms with annotated genes: mast cell degranulation (23)
Aspect: biological process
Evidence codes: ISO sequence orthology

Genes annotated directly (3):
- Ndst2 (N-deacetylase and N-sulfotransferase 2): acts upstream of or within, ISO
- Serpinb9 (serpin family B member 9): involved in, ISO
- Spon2 (spondin 2): acts upstream of or within, ISO

Further genes annotated to more specific terms (23):
- Lyn (LYN proto-oncogene, Src family tyrosine kinase)
- Adora3 (adenosine A3 receptor)
- Gpr15lg (G protein-coupled receptor 15 ligand)
- Scn11a (sodium voltage-gated channel alpha subunit 11)
- Cbl (Cbl proto-oncogene)
- Gnai1 (G protein subunit alpha i1)
- Fcer1a (Fc epsilon receptor Ia)
- Mrgprx2 (MAS related GPR family member X2)
- Rab44 (RAB44, member RAS oncogene family)
- Kit (KIT proto-oncogene receptor tyrosine kinase)
- Pla2g3 (phospholipase A2, group III)
- Gnaq (G protein subunit alpha q)
- Grp (gastrin releasing peptide)
- Snap23 (synaptosome associated protein 23)
- Btk (Bruton tyrosine kinase)
- Slc18a2 (solute carrier family 18 member A2)
- Chga (chromogranin A)
- Nr4a3 (nuclear receptor subfamily 4, group A, member 3)
- Rasgrp1 (RAS guanyl releasing protein 1)
- Milr1 (mast cell immunoglobulin-like receptor 1)
- Clnk (cytokine-dependent hematopoietic cell linker)
- Ywhaz (tyrosine 3-monooxygenase/tryptophan 5-monooxygenase activation protein, zeta)
- Cd300a (Cd300a molecule)
